Gene list: mir510
Species: Homo sapiens
Database: Harmonizome dataset GeneRIF Biological Term Annotations
Description: microRNA 510. microRNAs (miRNAs) are short (20-24 nt) non-coding RNAs that are involved in post-transcriptional regulation of gene expression in multicellular organisms by affecting both the stability and translation of mRNAs. miRNAs are transcribed by RNA polymerase II as part of capped and polyadenylated primary transcripts (pri-miRNAs) that can be either protein-coding or non-coding. The primary transcript is cleaved by the Drosha ribonuclease III enzyme to produce an approximately 70-nt stem-loop precursor miRNA (pre-miRNA), which is further cleaved by the cytoplasmic Dicer ribonuclease to generate the mature miRNA and antisense miRNA star (miRNA*) products. The mature miRNA is incorporated into a RNA-induced silencing complex (RISC), which recognizes target mRNAs through imperfect base pairing with the miRNA and most commonly results in translational inhibition or destabilization of the target mRNA. The RefSeq represents the predicted microRNA stem-loop. [provided by RefSeq, Sep 2009] (NCBI Entrez Gene Database, 574515)
Set type: biological term
Association: gene-biological term associations from literature-supported statements describing functions of genes
Measurement: association by literature curation

Genes (3):
- HTR3A (5-hydroxytryptamine receptor 3A)
- HTR3E (5-hydroxytryptamine receptor 3E)
- MIR510 (microRNA 510)
